# Highly expressed in Macrophage

Organism: Homo sapiens
Source: miEAA, Cellular miRNAome Highly expressed mature

microRNAs (10):
- hsa-miR-191-5p
- hsa-let-7f-5p
- hsa-miR-26a-5p
- hsa-miR-22-3p
- hsa-miR-378a-3p
- hsa-miR-181a-5p
- hsa-let-7a-5p
- hsa-miR-146b-5p
- hsa-miR-21-5p
- hsa-miR-92a-3p
